Organism: Homo sapiens
Source: Harmonizome dataset DisGeNET Gene-Phenotype Associations
Set type: phenotype
Association: gene-phenotype associations curated from genetic association studies
Measurement: genetic association by data aggregation from genome-wide association and other genetic association studies

Genes (25):
- APEX1 (apurinic/apyrimidinic endodeoxyribonuclease 1)
- CDKN2A (cyclin dependent kinase inhibitor 2A)
- CYP1A1 (cytochrome P450 family 1 subfamily A member 1)
- CYP2E1 (cytochrome P450 family 2 subfamily E member 1)
- EPHX1 (epoxide hydrolase 1)
- EPO (erythropoietin)
- ERCC4 (ERCC excision repair 4, endonuclease catalytic subunit)
- GSTM1 (glutathione S-transferase mu 1)
- GSTT1 (glutathione S-transferase theta 1)
- H2AX (H2A.X variant histone)
- HIF1A (hypoxia inducible factor 1 subunit alpha)
- INS (insulin)
- MGMT (O-6-methylguanine-DNA methyltransferase)
- NFE2L2 (NFE2 like bZIP transcription factor 2)
- POLK (DNA polymerase kappa)
- PON1 (paraoxonase 1)
- PPP2R2A (protein phosphatase 2 regulatory subunit Balpha)
- PPP2R5C (protein phosphatase 2 regulatory subunit B'gamma)
- PPP2R5E (protein phosphatase 2 regulatory subunit B'epsilon)
- RAD51 (RAD51 recombinase)
- RASSF1 (Ras association domain family member 1)
- SLC6A3 (solute carrier family 6 member 3)
- XPA (XPA, DNA damage recognition and repair factor)
- XPC (XPC complex subunit, DNA damage recognition and repair factor)
- XRCC1 (X-ray repair cross complementing 1)

Gene set: Micronuclei, Chromosome-Defective
Link: https://www.disgenet.org/browser/0/1/0/C1449861
